Gene set: regulation of neuromuscular synaptic transmission (GO:1900073)
Species: Caenorhabditis elegans
Database: WormEnrichr library GO Biological Process GeneRIF Predicted zscore
Set type: genes predicted for the term from their co-expression with genes already linked to it

Genes (200):
npr-3, inx-1, unc-13, ilcr-1, snt-4, amt-3, gbb-2, unc-14, gopc-1, glb-24, twk-17, unc-36, arrd-6, frpr-9, gpa-7, unc-77, unc-9, npr-18, dop-5, aex-3, daf-37, K05F1.6, npr-7, gar-2, apt-9,
dgk-5, lgc-41, nep-11, unc-80, F28E10.1, irk-1, pll-1, ZC581.9, lgc-57, nssp-70, cah-2, egl-47, unc-17, cho-1, Y73F8A.5, F54G2.1, sul-2, pde-4, twk-2, clip-1, glr-5, pitp-1, tpa-1, sol-1, cfi-1,
nca-2, daf-5, T28D6.5, egl-2, F19C6.3, unc-25, tbc-8, tag-180, trk-1, jip-1, F20A1.4, cah-6, npr-16, cpna-5, nrx-1, npr-43, C03H5.6, ptp-3, gpcp-1, F21D12.3, nlp-13, dop-1, npr-2, ZK265.7, F32B5.7,
cab-1, unc-7, H10D18.5, glb-23, lgc-39, zig-5, marc-5, sue-1, rab-37, acy-2, eat-4, arrd-17, npr-10, acr-19, bug-1, cdka-1, unc-43, kin-1, DH11.5, mpz-1, unc-104, ccb-1, F25E5.16, qui-1, lgc-58,
dmsr-3, fbxa-222, sbt-1, clh-2, cha-1, flp-1, ptl-1, ser-7, dgk-3, trp-2, pdfr-1, dop-6, dgk-1, egl-8, lron-14, exp-2, lev-10, dmsr-5, pde-1, abts-3, ckr-2, amt-2, H10E21.5, egl-36, C26D10.6,
Y54G2A.26, fmil-1, nrsn-1, W05H12.1, flp-9, nep-21, sto-6, kcnl-2, lgc-46, prhg-1, F10E7.9, frm-8, snt-3, sad-1, H01G02.3, unc-18, srsy-2, glc-3, glb-25, ubc-17, tyra-3, arcp-1, ncx-4, dop-2, mfsd-6,
plc-1, kvs-3, madd-4, snn-1, nlp-18, rpy-1, jnk-1, gar-1, sipa-1, gbb-1, unc-10, ssr-2, cest-19, seb-3, rimb-1, tbc-16, cal-4, dmsr-8, tba-5, drn-1, ida-1, VM106R.1, C29H12.6, T12A7.2, rgs-6,
lgc-56, unc-1, B0361.4, nlp-14, unc-103, dyn-1, pghm-1, unc-58, pdf-1, egl-21, syd-1, K09E9.4, F54C9.7, unc-2, nlp-8, shw-1, unc-41, unc-79, kcnl-1, pde-3, mgl-3, unc-16, cmk-1, dkf-2, rbf-1
